# myocardial fiber degeneration

Organism: Mus musculus (genes given as human orthologs)
Source: Harmonizome dataset MPO Gene-Phenotype Associations
Set type: phenotype
Association: gene-phenotype associations from phenotyping studies of knockout mice
Measurement: association by various assays depending on phenotype

deterioration or destruction of the terminally differentiated, non-proliferative, cardiac muscle fibers, the multinucleated muscle cells of the heart (Mammalian Phenotype Ontology, MP_0004566)

Genes (24):
- ABCA5 (ATP binding cassette subfamily A member 5)
- ACADM (acyl-CoA dehydrogenase medium chain)
- ACADVL (acyl-CoA dehydrogenase very long chain)
- ACKR3 (atypical chemokine receptor 3)
- ACTC1 (actin alpha cardiac muscle 1)
- BAG3 (BAG cochaperone 3)
- BCL6 (BCL6 transcription repressor)
- CHD2 (chromodomain helicase DNA binding protein 2)
- DES (desmin)
- DMD (dystrophin)
- DTNA (dystrobrevin alpha)
- HIF3A (hypoxia inducible factor 3 subunit alpha)
- IGHMBP2 (immunoglobulin mu DNA binding protein 2)
- LAMA4 (laminin subunit alpha 4)
- LMNA (lamin A/C)
- MPZL3 (myelin protein zero like 3)
- MT-CO1 (mitochondrially encoded cytochrome c oxidase I)
- PPARA (peroxisome proliferator activated receptor alpha)
- PTCD2 (pentatricopeptide repeat domain 2)
- SCN8A (sodium voltage-gated channel alpha subunit 8)
- SOS1 (SOS Ras/Rac guanine nucleotide exchange factor 1)
- TREX1 (three prime repair exonuclease 1)
- TRIM54 (tripartite motif containing 54)
- VEGFA (vascular endothelial growth factor A)

Link: http://www.informatics.jax.org/searches/Phat.cgi?id=MP:0004566
